microRNA set: Zfp553
Species: Mus musculus
Database: miEAA, miRTarBase mature

microRNAs (10):
- mmu-miR-3064-5p
- mmu-miR-3470b
- mmu-miR-760-3p
- mmu-miR-3087-3p
- mmu-miR-1896
- mmu-miR-129-1-3p
- mmu-miR-3085-3p
- mmu-miR-129-2-3p
- mmu-miR-3110-5p
- mmu-miR-5125
